Organism: Homo sapiens
Source: Gene Ontology annotations
Aspect: molecular function
Evidence codes: IBA biological aspect of ancestor; IDA direct assay; IEA electronic annotation; IPI physical interaction; NAS non-traceable author statement; TAS traceable author statement

Genes annotated directly (15):
- MED1 (mediator complex subunit 1): enables, NAS PMID:10235266; TAS PMID:17223341; IPI with VDR PMID:9653119; IBA; 1 more
- MED24 (mediator complex subunit 24): enables, NAS PMID:10235266
- TAF7 (TATA-box binding protein associated factor 7): enables, IPI with VDR PMID:10409738
- MED30 (mediator complex subunit 30): enables, NAS PMID:10235266
- MED4 (mediator complex subunit 4): enables, NAS PMID:10235266
- RXRA (retinoid X receptor alpha): enables, IPI with VDR PMID:17426122
- MED17 (mediator complex subunit 17): enables, NAS PMID:10235266
- MED13 (mediator complex subunit 13): enables, NAS PMID:10235266
- SNW1 (SNW domain containing 1): enables, IDA PMID:12529369
- THRAP3 (thyroid hormone receptor associated protein 3): enables, NAS PMID:10235266
- MED12 (mediator complex subunit 12): enables, NAS PMID:10235266
- TAF11 (TATA-box binding protein associated factor 11): enables, IPI with VDR PMID:10744685
- MED14 (mediator complex subunit 14): enables, NAS PMID:10235266
- TOB2 (transducer of ERBB2, 2): enables, IEA
- MED16 (mediator complex subunit 16): enables, NAS PMID:10235266

GO term: nuclear vitamin D receptor binding
Binding to a nuclear vitamin D receptor, a nuclear receptor that mediates the action of vitamin D by binding DNA and controlling the transcription of hormone-sensitive genes.
Identifier: GO:0042809
Synonyms: VDR binding
Parent terms: is a nuclear receptor binding
